Gene set: 5-((2,6-dichlorobenzyl)sulfonyl)-3-((3,5-dimethyl-4-((2-(pyrrolidin-1-ylmethyl)pyrrolidin-1-yl)carbonyl)-1H-pyrrol-2-yl)methylene)-1,3-dihydro-2H-indol-2-one
Species: Homo sapiens
Database: Harmonizome dataset CTD Gene-Chemical Interactions
Link: http://ctdbase.org/detail.go?type=chem&acc=C480541
Set type: chemical
Association: gene-chemical associations by manual literature curation
Measurement: association by literature curation

Genes (12):
AKT1, BCL2L1, CASP3, CAT, EGFR, HGF, MAPK1, MAPK3, MET, RPS6, TGFA, XIAP
